# ced-10

Organism: Caenorhabditis elegans
Source: WormEnrichr library Gene Interaction Hubs BioGRID 2018
Set type: interaction partners of the named gene

Genes (10):
cdc-42 cdk-12 dpy-22 hmg-1.2 lin-35 lin-40 mys-1 psr-1 sem-5 trr-1
